Organism: Saccharomyces cerevisiae S288C
Source: Gene Ontology annotations
Aspect: biological process
Evidence codes: IEA electronic annotation

Genes annotated directly (1):
- GPA2 (guanine nucleotide-binding protein subunit alpha): involved in, IEA

Further genes annotated to more specific terms (190):
ACT1, ADY3, ADY4, AFR1, AMA1, AQY1, ARP2, ATG26, ATG45, BEM1, BMH1, BMH2, BUD30, CDA1, CDA2, CDC10, CHS3, CHS5, CKA1, CKA2, CRR1, CTS2, CWP1, DIG1, DIG2,
DIT1, DIT2, DON1, DOP1, DPB11, DTR1, ELM1, EMI2, END3, ERV14, EXO1, FDO1, FIG1, FIG2, FKH1, FKS1, FKS3, FMP45, GAS2, GAS4, GIP1, GLC7, GPB2, GSC2, HBT1,
HHO1, HHT1, HHT2, HMLALPHA1, HMLALPHA2, HMRA1, HO, HSL7, HUB1, IME1, IML3, IRC14, IRC18, IRC19, ISC10, JHD2, LDO16, LDS1, LDS2, LOH1, MATALPHA1, MATALPHA2, MCK1, MCM1, MDY2,
MIP6, MPC54, MPH1, MRE11, MRK1, MSO1, MSS4, MUM3, MYO4, NDT80, OSW1, OSW2, OSW7, PAU8, PEA2, PES4, PFS1, PHO2, PMD1, POG1, PRB1, QDR1, QDR3, RAD27, RAS2,
RFA1, RHO1, RIM101, RIM11, RIM20, RIM21, RIM4, RIM9, RNY1, ROX1, RPS9A, RRT12, RRT8, SAE2, SDH5, SEC14, SEC2, SEC4, SET1, SET2, SGS1, SHC1, SHE10, SHE2, SHE3,
SHE4, SHP1, SMA1, SMA2, SMK1, SNC1, SNC2, SPA2, SPO1, SPO14, SPO16, SPO19, SPO20, SPO21, SPO24, SPO71, SPO73, SPO74, SPO75, SPO77, SPR1, SPR28, SPR3, SPR6, SPS1,
SPS100, SPS18, SPS19, SPS2, SPS22, SPS4, SSO1, SSO2, SSP1, SSP2, STE12, SUR7, SWM1, SYP1, TAO3, TEP1, UBX4, UBX6, UBX7, ULS1, UME6, VID28, VPS13, VPS54, XRS2,
YCK1, YCK2, YHP1, YKU80, YLR269C, YNL018C, YNL034W, YNL194C, YNL296W, YOR338W, YOX1, YPL205C, YSP3, YSW1, YVH1

GO term: developmental process
A biological process whose specific outcome is the progression of an integrated living unit: an anatomical structure (which may be a subcellular structure, cell, tissue, or organ), or organism over time from an initial condition to a later condition.
Identifier: GO:0032502
Parent terms: is a biological_process
Child terms with annotated genes: developmental process involved in reproduction (150); anatomical structure morphogenesis (151); sporulation (142); developmental growth (1); anatomical structure formation involved in morphogenesis (134); anatomical structure development (151); cellular developmental process (132)
